Organism: Homo sapiens
Source: Human Phenotype Ontology gene annotations

Genes with this phenotype in their diseases (1):
- SMARCAL1 (SNF2 related chromatin remodeling annealing helicase 1): Schimke immuno-osseous dysplasia (OMIM:242900)

Phenotype: Lateral displacement of the femoral head
A developmental anomaly with lateral displacement of the femoral head.
Identifier: HP:0006453
Synonyms: Laterally displaced femoral heads
Parent terms: is a Abnormal femoral head morphology
